# primary coenzyme Q10 deficiency 2

Organism: Xenopus laevis
Source: Alliance of Genome Resources disease annotations
Evidence codes: IEA electronic annotation

A primary coenzyme Q10 deficiency that has material basis in an autosomal recessive mutation of the PDSS1 gene on chromosome 10p12.1.

Associated genes (2):
- pdss1.L (decaprenyl diphosphate synthase subunit 1 L homeolog): implicated via orthology, IEA based on PDSS1 (Hsa)
- pdss1.S (decaprenyl diphosphate synthase subunit 1 S homeolog): implicated via orthology, IEA based on PDSS1 (Hsa)

Identifier: DOID:0070239
Synonyms: COQ10D2; deafness-encephaloneuropathy-obesity-valvulopathy syndrome; hearing loss-encephaloneuropathy-obesity-valvulopathy syndrome; PDSS1-RELATED CONDITION
Parent terms: is a coenzyme Q10 deficiency disease
